# vesicle coat

Organism: Homo sapiens
Source: miEAA, miRPathDB GO Cellular component mature

microRNAs (5):
hsa-miR-1-3p hsa-miR-142-3p hsa-miR-30a-5p hsa-miR-34a-5p hsa-miR-652-3p
